Disease: Germinoma
Species: Homo sapiens
Database: DisGeNET, all sources
UMLS: C0206660
Class: Neoplastic Process

Score below 0.1, mostly text-mined (38):
KIT, CD274, AFP, CGA, CGB3, HTC2, POU5F1, TP53, PDPN, CGB5, CGB8, APC, CALCR, CALR, CASP8, CD34, CDKN2A, CSF2, CTNNB1, ETV1, LAMC2, PDCD1, SLC6A8, SNAI2, TGFB2,
MGCT, KLF4, CD163, NES, HERC5, PRDM14, NANOG, AZIN2, TWIST2, GADL1, POU5F1P3, POU5F1P4, ESRG
